Gene list: hsa-miR-1306
Species: Homo sapiens
Database: Enrichr library TargetScan microRNA 2017
Set type: predicted targets of a microRNA
Resource: http://www.targetscan.org/

Genes (398):
ABCB9, ABCG8, ABHD12, ACAP3, ACOX1, ADAMTS2, ADAR, ADCY2, ADGRG1, AFF2, AFF4, AGAP2, AGPAT3, AGPAT4, AGRP, AHCYL2, AHRR, AIF1L, AMACR, AMOTL2, ANAPC2, ANKLE1, AP1M1, AP5Z1, APOLD1,
ARFIP2, ARHGAP19, ARHGAP31, ARHGAP35, ARHGEF15, ARK2C, ARL10, ATCAY, ATP5MF-PTCD1, ATP9A, B3GALNT2, BAIAP2L1, BBS4, BEND4, BFSP1, BICRA, BMP6, BRD8, BTBD9, C17orf100, C1orf216, C2CD3, C5orf46, C6orf132, CACNA2D4,
CACNB2, CALN1, CAMK2B, CAP2, CAPN1, CARF, CASK, CD1C, CD93, CDC42SE2, CDKN2B, CDS2, CEBPA, CELA1, CENPP, CEP41, CEP63, CHML, CHRNA4, CLDN1, CLEC2D, CLHC1, CNTN2, COX19, CRISPLD2,
CRTC1, CXCR2, CXCR5, CYB561A3, CYP20A1, DCAF7, DCTD, DCUN1D4, DENND1A, DHX37, DIP2A, DLG3, DLGAP1, DLL1, DNAJA4, DNAL1, DNMT3A, DOCK8-AS1, DRD5, DSCAML1, DUSP4, ECE1, EDAR, EEF2KMT, ELAVL1,
ELFN2, ENDOD1, ESRRA, EVI5L, FAM131A, FAM157A, FAM157B, FAM177A1, FAXC, FAXDC2, FBXL16, FBXL19, FECH, FGF2, FJX1, FKBP6, FNBP1, FOXK1, FOXN1, FOXO1, FOXP1, FYRD1, GABRB3, GALM, GAS7,
GATA5, GCH1, GDNF, GGCX, GLTP, GLYATL3, GLYR1, GNA12, GNAI2, GNAO1, GNG12, GOLGA6C, GOLGA7B, GOLIM4, GPAT4, GRAMD1C, GRAP, GRIA3, GRIK3, GUF1, H1-10, HDAC4, HEMK1, HIC2, HIF3A,
HMGA2, HMOX1, HNRNPA2B1, HOXB13, HS6ST3, HTR2A, HTT, HUNK, IFNAR1, IGF1R, IL13, IL16, IL18R1, INHBB, ISY1, ITIH5, JADE1, JARID2, JDP2, KCMF1, KCNAB3, KCNE5, KCNJ5, KCNN1, KCNN3,
KCNQ5, KIF11, KLF12, KLF13, KMO, LAMC1, LDAH, LEPR, LHFPL2, LHX6, LIPG, LMTK2, LONP2, LPIN1, LPP, LRP2BP, LRPAP1, LRPPRC, LRRC20, MAP2K4, MAP3K13, MBD1, MBD3, MBOAT1, MBOAT2,
MCEMP1, MCF2L, MCMDC2, MEAK7, MECP2, MELTF, METAP2, METTL21C, MFAP3L, MIDN, MIEF1, MKX, MOBP, MRGPRF, MSTN, MTDH, MTUS2, MUC12, MYO1D, NACC1, NAGPA, NANOS1, NCAPG, NCOR2, NCS1,
NEK7, NEUROG3, NFAM1, NFAT5, NFIB, NFIX, NKX2-2, NMNAT1, NPC1L1, NPTXR, NR5A2, NRCAM, NREP, NSUN4, NTRK2, NUDCD3, NXF2, NXF2B, OPCML, ORC2, OTUD3, PADI1, PAK2, PAPPA, PARP14,
PCARE, PCDHB3, PDCD2, PDK3, PDPN, PEG10, PERP, PGAP4, PHC1, PHLDA3, PHOSPHO1, PLA2G4E, PLCXD3, PLEK, PLXNA4, PNPLA4, POGK, POLR1G, PPP1R3D, PRDM16, PRH2, PRKACB, PRKCB, PRKX, PRR35,
PSAPL1, PTAFR, PTCD1, PTDSS1, PTGER1, PTPN2, RAB26, RALGDS, RBBP5, RCC1, RCOR1, REXO1L1P, RIN3, RNF169, RNF44, ROGDI, RPS23, RPS6KA3, RRAS, RRP7A, SANBR, SBF1, SEC14L1, SEC14L2, SEC22A,
SEPTIN6, SETD7, SGF29, SHOX, SHOX2, SIX1, SLA, SLC12A6, SLC13A5, SLC22A23, SLC25A19, SLC35E2A, SLC35E2B, SLC35F3, SLC37A2, SLC39A3, SLC7A5, SLCO2A1, SLCO4C1, SMC2, SOX12, SOX4, SRGAP2, STARD8, STMN1,
SWAP70, SYT5, SYT7, TAB3, TANC2, TANGO2, TET2, TFDP2, TGFB2, TGFBR1, THBS2, TIAM1, TLE2, TLX2, TM6SF2, TMEM164, TMEM250, TNC, TNFRSF1B, TPM3, TRAF3, TRIB1, TRIM54, TRPV4, TSPAN11,
TUB, UBA5, UBE2L3, UBE4B, UBXN7, USH1C, VAPB, VBP1, VEPH1, VPS53, WDR33, WDR35, WNT7B, XAF1, XPNPEP3, YME1L1, ZBED1, ZBTB7C, ZCCHC24, ZDHHC5, ZKSCAN1, ZMIZ1, ZMPSTE24, ZMYM2, ZMYM5,
ZMYM6, ZMYND12, ZNF277, ZNF280D, ZNF285, ZNF317, ZNF322, ZNF425, ZNF500, ZNF544, ZNF557, ZNF594, ZNF629, ZNF701, ZNF737, ZNF793, ZNF816-ZNF321P, ZNF91, ZNF93, ZSCAN18, ZSCAN25, ZYG11A, ZYG11B
